Organism: Homo sapiens
Source: Harmonizome dataset GWASdb SNP-Disease Associations
Set type: disease
Association: gene-disease associations by manual GWAS curation
Measurement: genetic association by data aggregation from genome-wide association and other genetic association studies

Genes (3402):
ICAM1 TUBB4B RAI1 NEDD4L MCM2 ABCC4 RIMBP2 HMGB4 BAZ2B NT5C3B ALLC TRIP13 FUT6 MUC6 CD36 HCRTR2 CNBD1 RAI14 FGGY DBH FUT8 TPMT FAM41C WRN LSS
PIEZO1 ABCA7 ADGRV1 FAM216A SMARCA2 USP6 TNNI3K CSMD3 GLB1L3 RGL3 USH2A UBXN4 FUT2 FHIT ATG2A SYCE3 HNF1A LHFPL3 CADPS FLNC IQGAP2 MGAT5 KANK1 APOE TMC3
NTF3 PTPRD RAD51B FBXL7 TCN2 MAP4K1 TPO GPER1 TP53BP2 MID2 RAD21L1 GCNT2 PIGB ALAD CADM1 PLD5 CLYBL B3GAT1 TSC22D2 ATF3 MUSK ARSJ HS6ST2 OSBPL9 MIR3667HG
CSMD2 NRG3 TRAPPC9 GSPT2 CSMD1 UBL3 GADL1 FGG SOAT2 ACTN1 TTN ANKRD44 PTPRR ZNF215 PCDH9 JARID2 PRKN LNX2 DDX10 ABO DENND4A EFCAB9 SERPINA6 CR1 TUBGCP5
CASP9 KDM4C SLC22A16 BUD13 ADAMTS12 CYP4F2 IFRD1 SNPH TPRG1 STAB2 SORCS1 AAAS COL19A1 RPH3A GPR183 PIEZO2 AGBL1 ZNF626 UBAC2 MTSS1 MN1 NINJ2 SMC5 CDK14 ASIC2
CTCFL HLA-DRA EPHA7 NIPSNAP3B EHMT1 MCF2 CCDC169 NKAIN3 SAMD12 SYT8 CELSR1 DOCK1 ST7 SHISA9 MRPS27 NALF1 EYS ARL6IP6 MAPK10 COCH CYP4F11 LOC100507144 BRAF P3H3 DCTD
SCIN NIPSNAP3A SLC6A1 ADAMTS9-AS2 ZBTB35 ZNF441 ST6GALNAC5 CTSH SLIT3 TGFBI CC2D2A MYH11 RRM1 DNAH3 RAB27A TMBIM4 SPARCL1 GPR18 GGH DOK6 ABCC8 SLC44A3 PRMT8 MSRA ZNF516
SPRED2 PCDH15 FILIP1 CHIT1 ALDH3B1 NAV2 CPD ERC2 DCLK1 HDAC4 HMCN2 AKNAD1 ANGPT2 KICS2 ADGRD2 ADGRF4 CCDC149 PLA2G2C CACNA2D3 MYT1L TMEM132D PPP2R5C RBFOX1 ADRA1A GRIK1
ENPP1 CDH4 ACOXL HMGCLL1 MBOAT7 RBKS C1QTNF7 DGKI SOX5 XKRX TLCD4 NOTCH4 KCTD1 SLC17A5 ARHGAP15 POLR1D MECOM FGFR2 RHBDD1 DNAH9 ADH1B TMTC2 CAMK2A RNASE11 RUBCN
EML1 KCNT1 PRR16 NIPAL2 FLRT2 TUSC3 NPM2 PALLD XYLT1 NTM CECR2 TG PLD1 AKNA PJA1 FHOD3 PLXNA4 MAGI2 PRDM16 DCHS2 KAZN PRKG1 SPAG16 SIAH3 LRP1B
HTR4 KCNK13 COL4A2 LMX1A POR FGFBP2 DSC2 SHANK1 PDSS2 CCBE1 THSD7A TMCO4 MYO16 OR9Q1 C1QB ANKLE1 SUCLG2 PLXDC1 TMPRSS11D DNM1L CAMTA1 LPP MAP3K19 GRM5 COL1A1
FLJ45872 HS6ST3 RGS6 CNTN6 ANO9 CYP3A43 SCN2A ENTPD4 ADGRD1 CCDC63 DLGAP2 XPR1 PRPF40A KCNIP4 PEBP4 NSD1 ZNF596 NKAIN2 ERMARD KCNT2 AKAP6 GPR65 ATRNL1 MUC7 LRRFIP1
RASGRF1 DSCAML1 NAV3 SEMA5A TNFRSF11A HDC COL23A1 LINC00469 RPTOR PTPRM UVSSA SMOC1 PTPRB ARHGEF40 PARS2 BCAS1 PPP2R2B TMEM87A LOC729970 LUZP2 GALNT18 PDE4D SLK GNAS CLDN14
EXOC2 TTYH2 NDUFA3 STK10 ABCA12 CRTAM FECH GRM4 GABBR2 LAMA1 EPHB1 ST3GAL6 WWC3 ALDH7A1 SUSD1 SLC9A9 BAALC MASP1 CCDC61 CTBP2 DERA GABRE CACNA2D2 PRKCB SON
ZNF467 TOX2 EDARADD DNHD1 LOC339529 SCARA5 IRAG1-AS1 ABLIM2 EXOC4 SLC25A21 ZSCAN20 CIMAP2 IRAG1 NFIA MICAL2 CC2D1A GALNT10 KLHL4 FUT5 PRKAG2 PRDM2 PPFIBP2 FLRT1 EVC2 CSGALNACT1
CACNA1I FIG4 UGDH TNFRSF10A AARS1 SESN1 KIRREL3 GAS7 ANO4 ADGRE4P VIT HDAC2 ENTREP2 DNMBP CHRNA3 XKR6 TERT FUT3 HYKK ARID5B IRF4 TOMM40 LPA SHBG CLPTM1L
KITLG RPL22L1 HLA-DQA1 IKZF1 FAM3B ST6GAL1 FTO ALDH2 LNPEP IPO8 GPX2 MC1R CHRNA5 CHRNB4 RASIP1 TSBP1 LDLR MCM8 RYR2 IREB2 AFP SLCO1B1 HLA-DPA1 DNAH11 SMAD7
DAB1 GPATCH4 ADH7 HLA-DPB1 PLCE1 HELQ TNPO3 TP63 CHST11 SMC1B TMEM150B JAK2 SMG7 MAGI1 CDH13 MSMB PPIP5K1 SNAPC4 KCTD10 CNTNAP2 DBP FUT2BP HNF1B ELMO1 CDK10
CDKN2B-AS1 BAK1 PTPRJ SRGAP1 ITPR2 TGM5 GLIS3 MED4 GOLGB1 FUT1 TYR ITGA6 ENTPD3 BTNL2 CACNA1C ASTN2 DLG2 KLK3 ATXN1 ZNF365 PSMA4 MALRD1 RPL18 RBMS3 DCC
HLA-DQB2 SULT2B1 CASC15 CNTN5 SLC24A3 FOXP1 EGFR FRMD4A ABI3BP APP ANKS1B SP140 MSH5 ADAMTS7 WWOX COL13A1 ST8SIA6 CTIF CLPB B3GNT3 ESRRG TP53 PRRC2A ERBB4 GEN1
NDUFA13 AOX2P PEX6 FARP1 AIG1 THADA KIAA1217 GNB1L HERC2 SHLD1 BMPR1B SLF2 C2 CEBPE SCUBE1 FAM20A NXPH1 SGCD MDGA2 TBC1D22A CLIC5 MAD1L1 CALCR PSCA PARD3B
MCTP1 SLC8A1 DMRT1 SLC51A LINC01621 KCNJ3 FRMD5 APOM ABCC1 LRFN2 LDB2 RBM39 ZFAND4 APBA2 MLPH MACROD2 PKHD1 CFAP61 GALNTL6 SMAD6 ITGB2 RELN TACC3 LOC146513 SBF2
USP10 KLHL32 CPS1 CCDC174 EMBP1 MRPS17 WHRN MLLT10 LAMA2 MEMO1 ASPA HSD17B12 KIF16B JMJD1C RPS6KA2 CADM2 BARD1 JAZF1 SRD5A3 PTPRO UMODL1 SLIT1 TIPARP TP53BP1 NRXN3
SUPT3H MARCHF1 PLA2G4C MAP2 ARFGEF1 GALNT1 NBEA HS3ST4 MAP1A PAQR5 KIAA1328 SPMIP2 NBAS TOX SASH1 EEF1D INTS9 GRM7 CDH23 FAM13A ANKFN1 TPK1 CHD9 ADAMTSL3 PXDNL
ZNF385D CYP2C8 DSCAM NMRAL1 ROBO2 IRAK3 NELL1 UIMC1 USP45 CACHD1 KAT2B PAX2 SLX9 NAA25 LHPP ALPK3 FGF12 GRIN2B DEUP1 SDHAF3 ADARB2 HECTD4 SMARCB1 LINC00189 NDUFV3
POLR1HASP VTI1A ARHGEF10 ITPR1 LINC00540 ARMC8 PIGU LSP1 ZNF652 PPA2 RUNX1 SLC4A7 CHEK2 SCARB1 SEZ6L EIF3E C6orf89 ASS1 FBLN1 TFEC NGEF OGFRL1 FRMD8 CA11 GPR161
DDC LINC00578 MACROD1 LIMCH1 GBA3 DOP1A KIF13B CARD8 PCSK6 MYNN TMEM128 PDLIM5 MTHFR SCHIP1 SERPINB11 GARIN1B LOC339862 ABCC11 DTNB IQSEC3 PYGM ERCC3 RAB23 MTAP ATP6V1E1
LOC728755 UBE2W IQCJ KCNB1 ELOVL6 MAN1B1 SHROOM3 PRKAA1 BBS2 CTNNA2 TMEM165 LYN SAMD3 FAM111B PDZRN3 MICOS10-NBL1 DCAF4 FAM163A NUP160 SPTBN1 LRP5L KMO SCN3A CSPP1 MAN2B2
PADI3 CFAP299 CD38 FGF6 PELP1 SNAP25 OSBPL1A ABCC5 FRMD6 SGK1 SNCA SEMA3E CLOCK TRMT9B ZMYND15 CDKAL1 USP13 CHD2 TTYH1 INSC LOC100507195 CEP128 CERS5 GATAD2A HSP90AA6P
HCG18 GATA3 ATF7IP ALKBH6 TAFA5 MTUS2 NEGR1 CLIP3 LRMDA CNTN4 SLC22A3 HMGCR LIN28B PLPP3 CCDC170 TMEM156 GPA33 MCM3AP JAKMIP3 AIFM2 PIP4K2A ADH1C SP100 EEFSEC CHN2
BABAM1 GTSF1 RNF168 CLRN2 DPH6 MBNL1 FARP2 MRPL23 RABEP1 C1orf115 DLGAP1 FMN2 PVT1 PLA2G6 FAS GNAI1 NUDT3 PITPNM3 TRAF5 DOCK5 TMEM222 ODF2L CLSTN2 GABRB1 AADACL3
PDE3A BRCA1 RAB5C GNA12 ARID1A DIRC3 LOXHD1 LINGO2 TCF19 CCSER1 MROH2A MTUS1 SLC26A3 ADGRB3 FAT4 IFNLR1 ONECUT2 MGAT3 TTC7A NTNG1 NR5A2 SNTG1 DGKB ABCG8 NRG1
ABCC6 UROS SH2D4B NAALADL2 RBFOX3 RTEL1 GRID1 ARHGEF19 PADI6 KIF26B GCKR POLR1H PDCL2 SLC7A8 RAB31 PSORS1C1 MDM4 FBXO11 GPR149 UBASH3B APAF1 IKBIP DCTN5 COL18A1 SGCZ
WHR1 CFB RGS7 TTC21A ADCY2 ZNF607 ABCA8 SOX6 ZFYVE1 ATXN2L SMG6 SLC2A5 COL5A3 LHFPL6 POU2AF3 RARS1 TCF3 ABCF1 PIGF ENTPD1 VRK3 SPRYD4 MAP1LC3B2 PACSIN2 ZMIZ1
PPP1R18 CPM COL25A1 AGBL4 LILRB4 GTF2H1 DELEC1 ARHGAP35 EHBP1 LNX1 NID1 TSEN2 CWF19L1 CDH12 CRHR1 BPTF P4HA3 WNK1 RNF39 PDE1A TMEM129 ZNF207 BACH2 ACAD10 OPRD1
GAK AKAP13 MAP3K5 RSU1 ZC3HAV1 ITPR3 ARHGEF15 UNC5C TRPM1 LRRC4C MICAL3 SMG1 HEATR3 SEC16A TRMT2A IL7R SLC52A3 ATG10 GALNT13 TTK RORA DNAH17 RIN3 HCG9 CMAHP
KLKP1 ZNF230 PRKD1 CENPQ CCHCR1 PALS1 POC1B ALDH1L2 POLR1A CDYL2 LOC339975 ERAP1 METTL2A SPINT1 TSPAN15 BSG KIF24 PRIM1 BRSK1 SLC45A3 TOX3 PDE11A IGFLR1 KCNN3 ROBO1
VARS2 PLK3 RNF144B DNAH6 CASZ1 LMO1 VASP GARIN2 SLC39A11 PHLDB1 ZNF804B LOC400794 CDK8 UNC13C IL33R SMAD3 MRTFA ABCC3 LMTK2 MAP4K4 SUSD5 SLC6A3 PRICKLE1 NOL8 KIF1B
KIAA1671 KCNIP1 CAPSL DSE P3H2 SKAP1 TOGARAM1 CRTC1 TAMM41 RANGAP1 RERG RHD RBM6 SDK1 CLCN6 ITGAM SGMS1 BNC2 RASGRF2 ACAP1 RGS17 SECTM1 TMEM248 ZBTB7C MYLK
SCFD2 UBAP2L CENPP ZNF407 MRPL52 EIF2B3 MUCL3 KCNQ1 ADGRA3 RNF43 TAPBPL EIF2S1 RCHY1 PELI2 GFRA1 CFAP43 CASP8 DENND4B PTPRS PTPRK QRSL1 PTCH2 GRB10 HELZ2 PDZD2
MTMR3 SYK GRIA4 BRD1 TNIK PRKD2 GSTM3 USF1 PTPRG NMRAL2P AP1S3 CLASP2 ARHGEF3 EHD4 RHPN2 BAG6 KCNE4 OSBPL5 GATAD2B MIS18BP1 ZFPM2 ECM2 SLC39A1 ALDH9A1 CALD1
AKAP7 MSH3 TTC3 EGR2 EIF2AK1 WDR72 IRF8 PYGL ATF6 DMPK PTPRT ADCY10 VIRMA SLC45A2 DMD EEF1G MRPL47 GJA3 ST6GALNAC3 FBLN5 ZNF559 EPB41L2 ZFYVE19 TMEM183A SPIDR
SCLT1 SEZ6 MYO3B APOBEC3B ERN2 RHBDL2 LINC00687 RANBP1 RAD21 MGMT FCRL5 CDH1 SAXO5 PPM1E CTNND2 IQCB1 BCAT2 ROR1 ABCF2 FADS1 CPEB4 YIPF7 SMYD3 ACLY NCAPD2
SORBS1 DBNDD1 KCNMB2 IL1RAP SPRYD7 APOC1 LIN52 UQCC5 VWDE SLC44A5 SMARCAD1 SPTLC2 KDM4D SURF4 KCNMA1 ZGPAT ADAM29 CDKN2A LEPR PRPF6 OCA2 TAX1BP1 TCF7L2 PSD3 SKIC2
ARHGDIB SLCO3A1 MORF4L1 AFAP1 PARD3 KHNYN N4BP2 KSR2 CBX7 TBXAS1 TYW1 RNF146 FBXW8 MYH7B PRH1-PRR4 NDUFAF2 THSD4 FOXE1 EMC8 AGAP1 PLCB1 PLOD3 SNX29 SYNPR RIT2
ERGIC1 RNF32 SLC25A16 ATM UST SPG7 EPAS1 AUTS2 ABHD12 NSF LRGUK ZNF483 XPO7 CNPY4 UTP18 CFAP54 CEP89 FNDC3B RALYL PKHD1L1 XBP1 SEMA5B CALHM2 PDCD11 FANCA
CDKN2B ELL TMC1 SEC31A GPC6 PEX14 MEIOB EIF4E2 OSBPL3 COL24A1 KLHL23 ABLIM1 DOCK2 UTRN SSR1 FRY TRIM31 ASH2L GEMIN4 TLCD3A C21orf91-OT1 STYXL1 EFCAB11 CHRM2 APTX
GRID2 RNASET2 LOC100507065 MMP16 MB21D2 FLOT1 ADAMTS9 KLHDC8B ZFP57 MAST4 FERMT2 EBF1 TLK1 IGF1R SPOCK1 LOC100129636 PM20D2 BAIAP2L1 CDCA7L EGFLAM HSPBAP1 EBI3 CA10 MYO1D WDR35
C6orf15 EEF1AKMT3 CENATAC PPFIBP1 EBF2 UCK2 TNXB RPA2 ETV6 HIVEP3 ZNF117 ADH4 HLA-DQB1 HAGLR FGD5 PLGRKT PTPN1 DNAAF9 CREB3L2 FCRL6 TTI2 MEI1 LRRC31 CCDC88C ADTRP
MAP3K21 SLC7A7 RALY CDH8 TNFRSF19 GABARAPL2 TESK2 CHI3L1 RXRG ABHD10 KDM1A CETP PCNP DEPDC5 ZFHX4 NTN1 NPAS3 ZNF148 DCT ANTXR1 PRKAA2 MUC1 CEP350 BCAS3 CRACD
BIRC5 BACH1 PAX9 SKOR2 STXBP4 CACNB4 RGS5 SH2D3A MAP3K1 ACTN4 BPIFA3 TNRC6B CLINT1 RAB3C OR12D3 NLGN1 SP4 ADARB1 CGGBP1 DOCK9 FER1L4 RHOQ SIDT1 POLG MICA
ITGA9 TRERF1 PREX2 PES1 PSORS1C2 GALNT14 SLX4 TMCC1 DNER AFM TRA2A SLC25A24 CARMIL1 ABCC2 BDNF-AS BRIP1 SLC9C2 BBX CLDN11 CDKL1 CACNA1A ANKRD11 TLL1 LOC284837 DYRK1A
TYMS C4orf33 CELSR2 IL16 TIAM1 MTX3 SOCS5 ACTA2 ANKAR ADGRF2P NEBL PRCP ZBTB25 SEMA3C SLCO1A2 KLB GABBR1 PLCG2 RUNX2 AK5 MRPL14 DISC1 PYY MAP3K7CL SRRM4
SAR1A TGFBR2 NDUFAB1 EML6 USP6NL EXT1 ATG2B LINC00336 EXOSC7 FNDC4 SLC44A4 RFX6 PLEKHG4B GIPC2 INTS2 PAK5 VAV1 DGKH TEP1 CMBL POU2AF2 ZFAT ZNF423 SSBP3 AGR2
AOX1 VWA3B PLXDC2 FAT3 BCL2 PLCXD2 UEVLD CPNE7 LOC646938 CALN1 FMN1 UBASH3A LRRC69 NCOA3 NTMT2 CTDSPL CFTR TSPAN10 UGT1A10 PBX2 MYO10 SLFN5 ODAD2 RFWD3 PGBD1
SLC35D4 FGF10 DRD2 TRAFD1 RSPO2 BRAP CPNE5 MOV10L1 LAMB1 ARHGAP26 ADGRL2 C1QTNF3-AMACR STAM2 MEOX2 FADS2 SYCP2L PATJ OSTF1 NMNAT1 HAPLN1 HEG1 FCRLB WDR41 FGD6 DOCK10
LOC100507616 ABHD8 CD69 NUP210 LRRC23 PIGN LOC100287010 CPEB1 ZNF333 SLC38A10 KPNA3 KDELR3 SLC6A17 PTPN2 HSF2BP DOCK7 LOC284294 PRDM15 CEP72 DCPS AHI1-DT C1orf21 HMGXB3 TARBP1 UBA6
TMF1 RNF14 CAMKMT PDE4B TSGA10 SLC22A17 ALK NCOA6 UFSP2 LOC100133286 HACE1 B4GALT1 FLYWCH1 SLC14A2 KLF12 NMT2 ARHGAP10 PEX5L EAF2 FAM107B BCL2L12 AMPD3 FBN1 VWF TAP2
FRYL M6PR CRIM1 BMP5 KALRN SYT6 ATP2A1 LMBRD2 ASCC2 MYRF SH2B1 GALNT17 ZNF827 TTC29 NUAK2 PRKCA GPANK1 CTSS SLC38A9 CIITA BANP EGFL8 ZMAT4 MAML2 NPFFR1
TBC1D10A CHST3 ARHGEF5 EPS8L2 GNPTAB GSDMB ITIH1 CDC123 RAB2A SPATA33 SLC14A1 CCND1 HCN1 S100B CPSF2 STAT4 BBS12 ERC1 CNDP2 SGPP2 TDRD3 CCDC85A CHTOP OPCML SEC61A2
ARMS2 ANO3 ABHD16A AHRR DEF8 BRWD1 CRCP RASAL1 RGS3 RAD51 CASR CIT ANO2 LOC645177 BLK PEAK1 MAPK4 TBCA TSPAN11 ABR ULK4 CENPE LAMA5 CMKLR1 SHROOM2
CLIP2 SREBF2 AGA PLEKHA4 ITGA2 XAB2 ZFP91 TRMT10C AAA1 P2RX7 TCP11L1 ASB3 ZNF767P NRDC SLC7A2 GYS2 IL1RN CACNA1E ALDH3A2 PLEKHM1 LY86-AS1 SNED1 EIPR1 TAF1B EXOC1
TEX14 FAM151A ADAMTS17 RYR3 ANKIB1 FOXRED1 TTLL5 EGF PPA1 TAFA1 SGCG KHDRBS2 ZNF501 ZNF10 KCNJ6 CUL5 DAB2 LEF1 POLD3 LDLRAD4 ATP8B1 CLRN1-AS1 TMEM255B HSPA1B GFM1
AFG3L1P DNAH12 PCDH7 YES1 GPR158 BFSP1 TRIM8 SLC22A23 MANBA BBOX1 PCNX1 RALB ZNF577 PAK6 CHST14 SCLY TMTC4 CTNNA3 NMNAT2 TANC1 SNF8 DAG1 CHMP4C AMPH CDA
C6orf52 PBX1 FYB2 MUTYH DPF3 TNC EXO1 DDX18 USP34 HCG23 LGR4 ZNF132 FAM178B NLRP11 FLACC1 KMT5B CCDC3 ATP2A3 CCT5 RYR1 ATE1 ZNF385B PAG1 ZNF471 NHS
BARX1 CYP39A1 PPEF1 YJU2B USHBP1 TCF12 LOC100507002 ATF2 SHISA6 CNTNAP4 HTR1F ZNF146 LY6G6C GUCY1A2 SPINT2 LOC100287329 NR2F6 SCAI USP48 IL26 ARSB CAMTA2 NANP POLR1E PLA2G4A
FLVCR2 FRK IRAK2 NLRP2 P2RY2 CHID1 GOSR2 ANK2 RACK1 MBOAT1 SBF1 C12orf60 ESR1 C19orf12 SPON1 ACP6 LRRC34 MMP14 HORMAD2 ZBTB20 LINC00486 GPM6A ABCA11P PTGR1 DNAAF10
C9orf43 NCOR2 NME4 UBR3 CD5L STK4 SMARCA5 VSTM2L KCNK5 C8A FRRS1L TAF3 DNAH14 MCOLN2 MX2 EMID1 CCDC25 TREML2 FAM221A TASOR THSD7B ACSL3 TCP11L2 MYOCD SPATC1
UBR1 CD80 TENM2 SUN1 ZC3H3 ZNF668 NPC1L1 GNAL HMOX2 MAP3K3 RAB10 F13A1 TBC1D15 COL5A1 SYN3 FLNB CATSPERD FMNL2 COL11A2 MTCH2 GLI2 KIAA0825 KCNQ2 FCRL1 MEGF11
GPC5 RNF181 CSNK1A1 APBB2 NGFR TIMCC RAB4B PDE1C OR51B5 ACACA SLC2A9 PCDHGC4 BCR VPS13D ALKBH8 FARS2 ZDHHC21 GPLD1 CAMK4 BTNL8 MED13 GPR180 C11orf21 RCC2 ABL1
RBPJ NPFFR2 SULF1 PPME1 MTERF4 GAB2 LRRIQ4 TNFRSF13B ARMC2 ETFRF1 MYCBP2 SHANK2 CLMP ATP10B CEMIP SIM1 ZBTB16 DAPP1 YAF2 RMP64 SND1 NPAS2 NDUFS8 RIC1 SYT17
CRYBG1 NFKBIL1 TANGO2 TBCD NOS2 TXNRD2 HPGDS KLK2 DENND1A IL13 MAN2A1 UBE2D3 EGLN2 HPF1 ICAM5 BEGAIN LGR6 TRIM66 USP3 PHYH PODXL NOC3L NELFE PLCXD3 ATF5
ARHGAP24 SMPD3 NUP210L DDX60L LINC00320 CHRNB3 TNFSF11 TUT7 SPINK8 ZNF3 STAB1 NCKAP5 PCNX2 TAF1C WDFY2 GRIN2A EBF3 QPCT OTOF LARGE1 NFKBIZ COL22A1 UQCRB BDNF VWA7
NPHS2 SCAMP1 MIR99AHG PITX1 DCLRE1B ZBTB38 ZEB2 XXYLT1 NR4A3 ZER1 MRPL36 TRPC7 FYN TBC1D7 TRIM34 NLRP14 RNF212 RCBTB1 MIGA2 PHACTR1 MRPS28 MAGED1 EIF4E3 SLC35F3 GNL2
MYLK-AS1 PTGIS UBE2E2 PNPLA3 SHANK3 PSMA2 CNST DNAAF1 RMDN3 C1orf162 RSPRY1 USP49 METAP1D PPARA OTOL1 CHST9 IL17F SLC25A44 GRHL1 L3HYPDH TRIQK INKA2 GUCY2C RECQL LIMK2
IL17RD TRIM54 ZNF304 WFDC8 DNM1 RESF1 FBXO45 CPT1A DNAH1 FHIP2B TRIM71 RECK ANXA5 TET2 SLC39A6 ABAT NEK9 EIF4G3 LOC100630923 BTBD8 ATP8A2 SVEP1 RCOR3 RBMS2 KCNK10
ART3 IVD CELF4 FAM81A AKAP3 EMILIN2 LST1 VAMP8 SH3TC1 ITGA4 NUBPL FSHR PRDM14 BRCA2 NUSAP1 KDM3B CREB5 LYRM7 GRIN3A GIMAP6 ZG16B ELAPOR1 OLA1 RGL1 PLEC
IRS1 WASL ASRGL1 AXIN1 PTPDC1 TGFBR3 DGKE MYO7A IGSF21 PHF21A EVL CCND2 SLC35A3 DGKD CSF3R PUS7L MAEA ANXA6 NDC80 NMT1 SPTLC3 STX7 TEAD1 ME2 RASGRP3
TMEM232 GIMAP4 CDK5RAP1 DEAF1 FOXP4 LDAH SRC LOC145845 ANK1 NUBP2 PAXIP1 TACC2 PPIL3 LY6G6E SIAH2 PARP1 LAMC1 STX11 ACSS3 MGME1 CIROZ DDA1 SESTD1 ZSCAN31 LRRC47
PCSK9 CD68 CEP152 AKT3 SEPHS1 MCMBP GNAO1 LSM14A NFATC2 MAS1 ARAP2 TMEM220 CRYM MROH2B KLK15 GREM1 GSR IL10 BCAS4 MSH4 HECW2 FLVCR1 RPN2 MIB1 ABCC10
HIGD1C ANO8 TMEM117 CLCA4 PLEKHM3 GPAT3 KYNU CPLX4 GGNBP2 FOXN3 EPPIN-WFDC6 GIMAP7 PRPF31 RAMP1 DBT ACAN SH3BGR TMEM167A NLRC5 IFT57 CARINH KCTD16 CDC16 WNT16 IQGAP1
NOM1 PKD1L2 NECTIN1 TEKT5 WNT3 NCOA4 GATB FAR2 TJP1 PHF20 CERS6 TESPA1 NUP188 LINC00254 ITSN1 GNAZ CDH17 BFSP2 GALNT5 RBM27 PRPSAP2 GMDS PDE4C SEL1L3 ITGB1BP1
HARS1 FCGBP IK FGF13 TMEM132C OLFM2 SAXO1 MTMR6 TTC17 HMBOX1 ZNF616 FKBP1A MRO GFM2 CCDC80 MCC MT1A HFE RAB3B PFN4 WDR59 WNT5B TSPAN9 RXFP1 PPP1CB
FYB1 SCOC MADD ZNF57 ITGB3BP SEMA3F DLEU2 PML CLN3 TOR3A VMP1 GRK3 GLRX UBR7 TUBD1 LAPTM5 LTBP1 RPS3 SPTSSB DACH2 RCL1 ARHGAP22 FKBP15 GTF2IRD1 CTNNBL1
CRTAP PNP SUFU TRIM44 IL1RAPL1 TFDP1 RPAP2 HTR7 TRIM10 TRPV3 HSDL2 SNORD48 SPMIP3 ADGRA2 ECE2 LINC00536 MX1 PPT2 TNIP3 BICD1 CDC42BPB PALD1 NDRG4 NISCH KCNA5
LOC100507391 GATA4 NFATC1 MICB C1orf52 OMA1 ZNF429 KIF17 SPAST RGS20 IKZF3 FBXL2 RSRC1 WIPF1 FAHD1 CDH22 KPNA1 PARP9 PLCB4 RNF10 LPCAT1 STIMATE-MUSTN1 CDC34 CRYAB NUP50
GLB1 WFDC9 SRA1 FGF14 YBX1 FBXO31 ITGB3 CYP19A1 NRXN1 GRIA1 LRRTM4 TBX3 CEP131 CYP26B1 FURIN CD34 PLPP4 NCOA1 STAC DMXL2 CCDC88A RMST CSRNP3 SEMA3G CDCA7
PLVAP APOL4 RDH10 STK33 ARHGAP40 CRYBG2 ZNF75A KAT6A NARS2 HK2 SLC24A4 IDI2-AS1 RHOJ KREMEN1 PLCL1 FOXP2 POU5F1 EHD3 ADAMTS6 IGFBPL1 SCN8A ZNF221 INPP1 MYO9B KLHL41
ZFAND5 HLA-DMB HDLBP PLS1 BOLL SGF29 TLE4 FASTKD4 PSMG2 LYPD5 CPZ PITPNC1 FNDC7 TEX41 COG5 TMEM63B GCK C6 FAM167A TMC2 XPO4 FBXO7 IMMP2L LOC100507560 BCL9
PLXNC1 DIO1 RET RELL1 PTGFRN ARMC3 ST6GAL2 PID1 CSRNP2 PCDHA4 NECAP1 LOC100130987 SPATA13 CTLA4 LACTB MAL2 FAM162A LECT2 DDX4 LOC100505718 LOC100506498 ALG10 IL23R ATP2B4 ATG3
NTNG2 PROP1 UPF2 ACKR1 ALDH1A2 RALGAPA2 TNNT3 MOB3B CUBN CACNG2 ZDHHC7 PCDHA7 PCDHGA2 RIPK1 UBE2E1 IL18R1 ZBTB43 SHROOM4 ACOT11 SLAIN1 MED24 TBL2 SRPK2 TRPC4 GDPD5
RGS13 CHRM5 RNF31 LIPC CNGA3 AK3 FBXL17 CEP83 CEACAM16 C12orf56 KIRREL1 KCNQ5 CBLB CEP63 LOC100130357 SLC17A7 ODF1 PCDH11X FOCAD CRPPA ERCC2 LCOR PPP2R5E HSPA12A MTX1
SULT1E1 FEN1 ATP8B4 KLF3 ZCCHC14 EFL1 SLC25A13 ZBTB40 SNAP91 TRIM5 VAV2 ITGA11 CACNA2D1 DAPK1 RFX8 PRKACB ALOX5AP SEZ6L2 SNX17 ELL2 RNASE9 SLC6A6 PRB2 SSBP2 TACR3
ZNRF3 DIP2B TRIM46 SULT1A1 ZRANB1 STXBP5 ATF1 TMEM163 ZNF276 LINC00299 DPEP1 POSTN USP18 PRKCE STK39 SEC63 ADD2 JAZF1-AS1 SORCS2 GRXCR1 AKAP9 COQ10B TRAF3IP2-AS1 GTPBP3 NPC1
HLA-F-AS1 LOC729911 ME3 SMYD1 SMYD2 ZNF670 EVC SLC22A5 ANXA9 FAXC POLQ IGF2BP3 CACNB1 B3GALNT1 LOC286190 WASF2 LOC643623 IQCH ZNF462 CPNE8 FLJ32955 CTH GLI3 CCDC40 PLEKHA8
PARVB APBB1IP APBB3 FAIM2 AXDND1 VLDLR PHC1 LOC100132891 MAP2K4 RFTN2 PCDHGA1 SPNS1 MIR205HG LOC63930 TRIM6 LMOD1 SKI POU6F2 MXI1 ADAMTS16 TPH2 DYNC1H1 CNTNAP5 DCBLD1 MCF2L
ANGPT1 RTCB WDR64 APOBEC3H MDC1 DDX1 TLE2 CDH2 LOC646762 ADH1A THOC5 PDCD6 TRPM3 DDX47 PCDHA6 PCDHA1 SLC7A14 CYP2B6 SNRPA INVS CCDC178 ILF2 ABI3 RMDN2 JAKMIP1
TOPAZ1 CACNA2D4 RNF149 LOC100505940 CDK18 PHF2P1 BHLHE40 LBR AOPEP PPARGC1B EIF2B4 SYNJ2 ZNF280B ANXA13 REC114 FAM186A HSP90AA1 BCAT1 CALCOCO2 LOC100507424 SEC16B ZNF254 FKBP11 CHD6 ADRA1D
HAO1 IL31RA DMC1 DNAH7 ERVV-2 SDCCAG8 CYFIP2 SPATA16 EPHA10 SLC45A1 ACO1 CYP2A6 MRPS21 TMEM182 PRSS55 HECW1 SLC8A3 SGIP1 CENPF LBP NSMAF LIPG PIK3AP1 CELA2A CNTN1
ARMC9 CEP85L KIF13A ARHGEF10L CFAP58 LINC00303 FAM124A CTNNAL1 ZHX3 ENPEP ABHD6 ECPAS LPIN2 ANKS1A EFCAB6 CDON ZNF93 GRM3 DOCK4 CNN1 RNF44 OSBPL6 SLC25A48 CABLES1 MPRIP
BIK KAT6B LOC100132735 TRPC5 CNNM3 LOC100506172 EYA2 TFDP2 CYP4F8 ELP1 TMEM44 RUFY4 GTPBP1 PLEKHA7 FYCO1 BCAR1 ZKSCAN1 PDE1B PCDHA2 SMTN OSMR PHACTR2 CAMKK1 SYT9 NCOA2
ABCB9 DNAH10 CAST PRPF18 PTGER3 TNKS NKX2-1 DNAL4 DLST CEP170B BEND7 PRAG1 GNAI2 THRB SPATA22 NWD2 ADAM12 TBC1D14 IGFBP7 STARD13 HUNK CYP4B1 SYNGR1 TASOR2 MON2
TTLL2 DCP1B LOC100132731 LOC643962 HRH1 TENT2 DNASE2B TEK GPSM3 PROX2 HLA-DQA2 VPS13C C8orf34 EMC9 PNOC NALCN PTGFR PLCH1 PRICKLE2 SEPTIN9 BORCS8-MEF2B SLC35D2 MEGF10 ABTB2 CYP2B7P
LRIG1 LTA4H KLRG1 JPH3 PUS10 SVBP TOP1 FER1L5 XDH CYRIB C6orf47 BANK1 CXCR2 PDE10A CD86 RDH12 HIKESHI VCAN RLF DNM3 C5 MORC3 TTC41P ADH6 SH3PXD2B
CD163L1 ACP3 ERO1B DIAPH3 CCDC117 ARAP3 SF3B1 GNG12 NCR3 CPED1 DENND11 TTC23 COTL1 GRIK2 TUT4 PRDM5 RAD1 FAM53A PIP5K1B POFUT3 GIMAP8 RAB17 SMTNL2 HSP90B1 ATG14
MPP7 CACNB2 BAIAP2 DPP8 STIM2 DDX39B DOCK8 ADAMTS2 LINC00330 SLC39A10 SAFB2 SUN2 KLHL29 NR3C2 ZNF18 SNAP47 CTU2 LOC100507462 RAP1GAP TAB2 CHODL JMJD4 NR2C2 FAM227B VIPR2
ANGPT4 HPSE2 KCNE1 TBL1XR1 SLC71A1 CWC15 BIN2 TDRD9 SHISAL2A LOC441601 DRD1 EDAR ETV1 LMO7 RPS7P5 SLC13A5 TRMT13 STN1 SYNJ2BP MYH9 NPR2 SPHKAP SLC2A7 LOC100130458 SLC17A1
MME DAB2IP CELA1 SRD5A2 DYNC2H1 HLA-B ENAM TMEFF2 TMEM106B EEPD1 PRDM10 CAGE1 FLT3 BTRC IRF2BP2 SASS6 SCG3 TMCO6 PC FBXO33 RPRD2 PRC1 ANKRD12 PPP4R1L NLRP9
EHMT2 JAML CDC42BPG NCKAP1L RHOBTB3 MSC ERLEC1 SUN5 PTK2B GATA2 CXCL13 KIF1A TSHZ2 CAPN12 TCEA3 EFCAB8 SUGCT CMKLR2 PCDH17 GNA14 PNLIP SHC4 NIBAN1 MACO1 LOC100506985
SLC22A4 IMPG2 BCL11B HLA-F DAZAP1 GALNT12 REXO4 E2F1 RERE SORBS2 MFHAS1 GLCCI1 FAM149A ANKRD17 ERO1A GLDN SYNDIG1 LILRA4 JADE2 NFIB NIM1K TOM1 TIE1 SEMA6D MGST2
AHSA2P NUCB2 CLCC1 MMS19 PLA2G4D NREP LRRC41 NRSN1 SLC13A1 LRPPRC DYSF ULK2 BICC1 ARHGAP8 GDF3 PACRG ATP6V0A4 SETBP1 AHI1 TAF9 RNLS LOC644662 MRPL54 CIDEA ELAVL2
LOC285692 FSTL5 LIFR FSTL4 ZEB1 EML2 SH3YL1 LOC283194 CA9 PRLR GABRB3 OR2M7 EIF3K EPHB2 ABCC13 ZNF229 HEMK2 SLC67A1-AS MAMDC2 SLC8B1 LIG1 LOC285768 LBH L3MBTL4 ERG
DDAH1 IP6K2 TMEM258 AVEN MED13L AGPAT3 HTT KCNJ4 PDZRN4 SNTG2 SLC17A8 MMAB THTPA SLC17A2 SFTPB MS4A2 CEP112 GSDME CNMD LOC339166 ACSBG1 NEIL2 GRAMD1C AHCTF1 RCAN2
LOC440600 UBE3B ELF3 SFMBT2 HCG27 OR8A1 AJAP1 KIAA1549L TNFSF10 KCNK2 TBC1D8 SLC38A4 KMT2E PPARGC1A HNF4G BAZ1A TTLL6 PLEKHH2 LRP1 LOC100505776 SORBS3 MCHR2 BSN KCNH1 REM1
EFR3A SFTA3 DIS3L2 GSG1 PTPN13 KIAA1958 HERC6 TAF1A CAB39L PADI2 SCARA3 TTC4 PMS1 ARK2C MIR3135B CHCHD3 CAPN13 SRBD1 LPXN PLSCR3 PCDHA9 LINC00473 UBOX5 SERINC5 SCAF11
SPP2 TGFB2 CLEC4M KCNH8 SECISBP2L PLCL2 PPIH TRAM2 MVK ATP2B2 ZKSCAN2 ZNF287 FNBP1L SLX4IP C2orf66 PGAP1 OSBPL8 LRBA ZHX2 PLB1 PDGFB ROBO4 KIFC3 AIMP2 LPAR1
GPR17 ZNF395 SEMA4B MTR ZFHX3 MPEG1 PRUNE2 NOX4 SLC1A2 GAN CARD9 AFDN NDFIP1 TMEM132B ABCA13 LTA JAG1 RAC2 PTCHD3 IFI27L1 LAMA4 LACTB2 ZNF831 XRN1 RPH3AL
GSTO1 XPO1 CHRM3 ZNRF1 TMEM213 KL CLEC16A RBM47 CAMK1D TRIM22 CDH10 BASP1 SMU1 ANO10 ABCG1 C19orf44 NTSR1 KIF2B ATP13A4 PTCD3 GPSM2 UHRF1 ROS1 PRMT3 BORCS8
RAD23B AXIN2 LOC100506023 RRN3P2 FREM1 AGMO MFAP2 USP43 UPK1B TMEM175 UBE2G1 PGCKA1 FCHSD1 DENND1B MGAT5B TTC1 HMGXB4 HDAC9 ZNF695 BORCS6 CALHM5 ACER1 FKBP14 SEC31B POGLUT2
SLC67A1 RAB30 MYPN GSG1L TFPT MAB21L4 TMPRSS4 IL18 LMNB2 HDX ZBTB10 TACR1 NDUFA11 FXYD6 SCARB2 ZC3HC1 KLHL31 KDM4B TMTC1 TCP11 LY6K TNFSF13B MPPED1 CCDC134 STON1
LOC729506 SERPINA5 FGD4 POU6F1 NETO1 ZRANB2-DT DZANK1 LMNA SH2D7 SPACA1 SPATA6L BLOC1S5-TXNDC5 SEPTIN4 OSBPL10 CLCN3 FGF1 HNRNPM SNTB1 WSCD1 CETN4P EPHA6 CGNL1 CACNA1S ARFIP1 C3
MYO3A RFTN1 LRCH1 ALOXE3 PTPRVP RPS9 ABCB5 LCN10 CALHM4 CYP4F12 ERI1 SAA2 CLNK F2RL2 DSG3 ADCYAP1 LSAMP IQSEC1 SAXO6 SLC22A1 TXNDC8 PMM1 DESI1 OXCT1 AHDC1
PRKCH UFM1 IFT81 PAGR1 ATP2A2 PRDM6 MAP3K20 RAB32 HSD11B1 SIGLEC15 RFX2 CCDC6 SLC10A2 MMP2 PCSK2 PLBD1 LGMN DEMA1 GCNT1 CNN3 CD44 RNF217-AS1 ONECUT1 MYH14 PRRX2
TIMP2 RIMS3 NEDD9 STYK1 VGLL4 BABAM2 SH3BP5 DCN CPNE4 AARD CBFA2T3 BICDL1 TTC7B LAMC3 PCAT1 HSD17B7 SCN5A GARNL3 DCLK2 ELP2 CGN SLC34A2 PHF24 TJP2 TAS2R38
DPY19L2P2 ABL2 EPHX1 FRMPD4 CUX1 CPNE2 PMEPA1 SCRN1 SAMD4A LRRC20 AQR GBP3 LAIR2 C1orf198 CPPED1 NDE1 AAK1 HVCN1 NOSTRIN SLC25A31 SELENOO FAM114A1 ADAM23 SPPL2A FOXI1
PSMC6 PRKRIP1 GCSAM MTMR4 LOC100505938 B3GAT1-DT PRIMPOL DNAJB14 SERGEF STK17A PLA2R1 LOC157273 STXBP6 SYT1 LARS1 ASPH ITLN2 IGSF11 PRPS2 SLFNL1 RNF141 IL6R NRDE2 ACSM1 IZUMO1
LINS1 GTF2A1L SEC14L3 PDGFD DYNLL2 IL1RAPL2 ACSM4 ZFYVE28 ZBTB46 POLE GRIA3 UBE2S CCDC171 STRN4 PTAR1 PCCA STK32C TPTE2 SPRED1 ZBTB11 GPR68 ARHGAP25 RALGDS HHAT BMP6
TRIM36 SCMH1 ACOT2 LRP8 GOLT1B TAFA2 PART1 MYCL SMIM23 MYO1F PCNT SPATA17 ADAMTS20 UROC1 TENM4 DRC1 CORO2B YIPF4 DARS1 EXOSC9 TRIM77 GRK5 PDE2A E2F5 CREG1
CCDC148 TBX19 RBMX BCL3 EIF3L HMG20A MGAM CDHR3 PHLDB2 LOC100506393 VWC2L IFNAR2 NDUFA10 WNK2 HYAL4 MALT1 MBD5 SH3GL3 LRRCC1 PKIB MMP11 QTGAL SLC36A4 HPCAL1 TAX1BP3
PRMT7 MICU3 LOC100506944 ZNF2 PRDX6 LRRC28 SLC45A4 MTCL1 SMAGP RPS24 USP47 ZNF775 CNOT3 CRB1 PKP1 RNF150 TPTE LAMB4 TRDN KLF7 ADSL CDK5RAP2 CCDC102B NFATC3 DPYD
DPYS CNDP1 TIMMDC1 LOC100506272 RPSAP52 C15orf32 ARHGAP18 SRGAP3 LOC643406 MED12L TGFBR1 FBXW11 LINC01121 ACO2 SCN9A MRPS14 POP4 ANTXRL SORCS3 HSPA4L AKAP1 PCSK5 STON1-GTF2A1L CAP2 CA12
MEIS2 ETS1 TAF13 RSPH4A GRB2 BAG3 TTC39B AFF3 SPAM1 DNAJC18 CNTF FGF5 LRP2 OTX2-AS1 PANX2 LRP12 CHRDL1 NSL1 MT1H EREG TMA16 TTC12 CLN8 LOC285627 HEATR1
LMBR1 ATP13A2 SPIN1 COPS9 CDIN1 GPN1 ZRANB2-AS1 NUMB LIN7C TSPAN33 COL4A4 HLCS BARX2 ZNF726 RAB35 GRIK4 DTNA TMOD1 LINC01630 GAS2 PADI4 LOC100507661 TKTL1 NEK1 SERPINB5
HNRNPH2 SP140L CHRNA7 RIMKLA FANCL ABCA1 CS CEP120 TNS3 SLC15A5 HSF5 NSMCE2 DSEL PFDN4 BOK-AS1 PPP1R14C SPPL2B KIN OLFML2B CDX1 TCF7L1 PMS2 PLA2G4F SFXN1 DGLUCY
LY86 CHDH OSTM1-AS1 MGLL GPAT4 FGF7 KANK2 RBBP5 SVIL RAD50 RALGPS2 CHERP RSBN1L ISX ANXA11 RETREG1 PEX1 CRYL1 LOC643542 ITIH2 POLR3A TRIM37 EYA1 INPP4B ZNF514
EDA SETD7 COX17 SPATA24 RNF103-CHMP3 NFASC LRRC3B CMIP CDH9 GUCY1A1 NFYC CTPS1 GABRB2 PLA2G4E R3HDM1 KERA CCL25 PAPPA2 LINC02389 PNPLA1 CTRB1 LOC100506497 TSPEAR MLLT3 CPA6
ITGBL1 GLRA3

Set: cancer
A malignant neoplasm in which new abnormal tissue grow by excessive cellular division and proliferation more rapidly than normal and continues to grow after the stimuli that initiated the new growth cease. (Experimental Factor Ontology, EFO_0000311)
Link: http://jjwanglab.org/gwasdb/gwasdb2/gwasdb2/go_trait/DOID:162
